nasopharynx mesenchyme
Mus musculus, Alliance of Genome Resources curated wild-type expression

Identifier: EMAPA:17671
Parent terms: is a respiratory system mesenchyme; part of nasopharynx
Aspect: anatomical structure

Genes expressed here (4):
- Atp1a1 (ATPase, Na+/K+ transporting, alpha 1 polypeptide): (TS24, RNA in situ) PMID:8203495
- Inhba (inhibin beta-A): (TS20, RNA in situ) PMID:7821227
- Hoxa5 (homeobox A5): (TS20, RNA in situ) PMID:9603431
- Foxn2 (forkhead box N2): (TS20, RNA in situ) PMID:12351180
